Structure: pupal DN3 period neuron
Species: Drosophila melanogaster
Database: Alliance of Genome Resources curated wild-type expression
Description: Neuron of the DN3 cluster, that is located lateral to the DN1 and DN2 clusters at 70% pupal development. There are around 16 neurons in this cluster.
Identifier: FBbt:00100189
Parent terms: is a pupal DN period neuron

Genes expressed here (2):
- per (period): (pharate adult stage, in situ reporter) PMID:9254686
- tim (timeless): (prepupal stage, in situ reporter) PMID:10842219
